ZNF735 (zinc finger protein 735)
Homo sapiens, ChEA3 tissue library, heart

Content: genes co-expressed with the factor in samples of this tissue

Co-expressed genes (300):
RP11-791G16.5, SUMO2P5, AC024082.3, RPS3AP1, RP11-196D18.2, RP11-474O21.2, BOLA3P2, RP11-843B15.1, OR4K1, HNRNPRP2, RAB9BP1, RP4-614C10.5, RP11-552E4.2, ZNF970P, RP11-589C21.1, ZNF101P1, OR4G4P, AARS1P1, AC009965.1, AC124944.4, AF254982.2, AP000244.11, CDY6P, CFTRP3, CH17-132F21.4,
CST2P1, CTD-2011G17.1, CTD-2535P7.2, CTD-3020H12.3, CYCSP22, CYP2C61P, GU182353.1, IGHV3OR16-10, IGLVVI-25-1, KRT128P, KRTAP8-3P, MED28P4, MTCYBP5, NPS, OR10T2, OR4K5, OR52J3, OR5BN1P, OR7G3, OR8U1, PIGPP4, POU5F1P7, PPIAP17, PRR21, RBM22P7,
RP1-90J4.2, RP11-1137G4.4, RP11-113D6.3, RP11-154D9.1, RP11-163O19.10, RP11-281H11.2, RP11-285A15.1, RP11-296L20.1, RP11-323K10.1, RP11-344A7.1, RP11-407A16.8, RP11-44K6.5, RP11-488I4.2, RP11-528M18.3, RP11-536C10.21, RP11-589M2.1, RP11-726G23.6, RP11-796L2.1, RP11-80F22.16, RP13-643D4.1, RP3-357I16.1, RPS29P24, RPS29P25, TRIM60P16, VENTXP2,
XXBAC-BPG13B8.11, AC073464.6, CTD-2336O2.2, DEFA7P, IGHV3-29, RP11-408E5.6, TRIM51G, AC062022.1, AC112719.1, RP11-492C2.1, RAB28P3, OR4Q2, RP11-740C1.2, RP3-358H7.1, RP3-431P23.2, SLC20A1P3, UBE2D3P4, WASF5P, AC003958.6, LRRC34P1, RP11-1079J22.1, ACTR3BP5, OR4F6, OR7E160P, RP11-715F10.6,
RP3-455E7.1, RP11-56P9.6, GAPDHP53, PRAMEF22, RPSAP35, IGFL1P2, KATNBL1P4, ELL2P3, RP1-152L7.9, RP11-760D2.4, KRTAP4-5, OR4K3, ACTR3BP1, OR4A50P, DEFB126, VN1R32P, FTLP19, RP11-222O23.1, NUP210P1, CTD-2026D23.1, PPP1R1AP2, RP3-378P9.2, RP11-559N14.6, RP11-598G2.1, RP3-416J7.1,
FKBP4P8, RP11-10A7.1, SURF6P1, NIFKP2, SLC25A1P4, RP11-12N13.2, RP11-108N13.1, ANHX, CTD-2351A8.1, GUSBP12, RP11-197O8.1, RP11-33E15.1, RP11-745K9.2, TCP11X3P, RP11-223J15.2, LL22NC03-23C6.12, LL22NC03-30E12.11, AC009963.4, RP11-535I24.2, OR1I1, RCC2P2, PGBD4P2, NIPA2P5, RP1-151B14.9, VN1R35P,
XGY1, IGLVI-56, RP5-1168A5.1, CPXCR1, RPS6P23, MTND2P6, SNX33P1, PUDPP1, PIEZO1P2, JCHAINP1, NACAP6, OR5J1P, RP11-638D14.1, IZUMO3, ZCCHC13, RP11-368E13.1, FMO11P, RP11-536C10.20, NOTCH2P1, PRPF19P1, AJ239321.3, REXO1L3P, SGO1P2, OR6C72P, RP11-18O11.2,
RP11-10A14.8, RBMY2EP, BIRC8, MRPL57P6, AC003045.1, RP11-358N4.6, HMGN2P13, RP11-18B16.1, NTF6A, RP11-587P21.1, HMGB1P42, RP11-395B20.2, PPIAP24, AC010468.3, CH17-38B12.4, USP9YP26, RP11-467L19.6, RPS17P17, RPL5P2, MARK2P11, CTD-2311B13.10, OR14I1, TEX13A, RP11-829H16.1, MTCO1P43,
FAM90A10, VN1R92P, GS1-115M3.4, RP11-137D19.1, RP11-846F4.11, RP11-570J4.2, CYCSP12, ZNF736P1Y, ASH2LP1, AC007967.4, KRTAP27-1, PYY3, AC109638.1, AF238378.7, OR2G3, LYPLA2P3, BSX, RP11-139G7.1, RP11-19P22.6, RP11-266E8.2, TRAPPC2P5, RP13-157F18.2, IFNA7, HIGD1AP5, TOMM22P3,
OR4G2P, AC074033.1, DUX4L33, MTCO1P47, OR13Z3P, PSMC1P13, SRGNP1, OR5F1, CH507-236L23.4, RP11-434D2.8, RP4-775C13.3, AB019438.66, ABC12-47043100G14.2, ABC8-43014700C16.1, ABC9-43961700F1.1, ABHD17AP7, AC004386.3, AC005040.3, AC005042.1, AC005176.3, AC005626.3, AC005794.1, AC006070.12, AC006133.3, AC006335.10,
AC006445.1, AC006499.9, AC007064.29, AC007136.1, AC007322.3, AC007322.5, AC007967.2, AC008622.1, AC008641.1, AC008746.10, AC008984.5, AC008984.6, AC009121.1, AC009237.13, LINC03052, AC009237.6, AC009480.4, AC009491.1, AC009518.3, AC009892.2, AC009969.1, AC010086.5, AC010141.1, AC010141.6, AC010141.8,
AC010154.2, AC010518.2, AC010518.3, AC011380.1, AC012363.1, AC015818.6, AC016734.1, AC018902.1, AC019185.3, AC022210.1, AC023274.4, AC026449.1, AC037482.2, AC055866.1, AC063956.1, AC063956.2, AC069499.1, AC073130.2, AC078974.2, AC079150.2, AC083939.1, AC087651.1, AC090955.5, AC091304.1, AC092580.2
